# Choroid

Organism: Homo sapiens
Source: miEAA, miRWalk Organs mature

microRNAs (2):
hsa-miR-204-5p, hsa-miR-21-5p
